Organism: Candidozyma auris
Source: Gene Ontology annotations
Aspect: molecular function
Evidence codes: IEA electronic annotation

Genes annotated directly (1):
- CJI97_000262: enables, IEA

GO term: squalene monooxygenase activity
Catalysis of the reaction: H+ + NADPH + O2 + squalene = (S)-2,3-epoxysqualene + H2O + NADP+.
Identifier: GO:0004506
Synonyms: squalene,NADPH:oxygen oxidoreductase (2,3-epoxidizing) activity
Parent terms: is a oxidoreductase activity, acting on paired donors, with incorporation or reduction of molecular oxygen, reduced flavin or flavoprotein as one donor, and incorporation of one atom of oxygen
